Regulator: Cbfa2t3 (CBFA2/RUNX1 translocation partner 3)
Species: Mus musculus
Database: RegNetwork

Targets (2):
Runx1, Spi1
